Gene set: head
Species: Homo sapiens
Database: Harmonizome dataset TISSUES Curated Tissue Protein Expression Evidence Scores
Description: The upper or anterior division of the animal body that contains the brain, the chief sense organs, and the mouth. (BRENDA Tissue and Enzyme Source Ontology, BTO_0000282)
Set type: tissue
Association: protein-tissue associations by integrating evidence from manual literature curation
Measurement: association by literature curation

Genes (2166):
A1BG, A4GALT, AACS, AADAT, AAGAB, AAK1, AAMDC, AAMP, AANAT, AARS2, AARSD1, AASDH, AASDHPPT, ABAT, ABCA11P, ABCA12, ABCA13, ABCA2, ABCA3, ABCA4, ABCA5, ABCA8, ABCB1, ABCB10, ABCB6,
ABCB8, ABCB9, ABCC1, ABCC4, ABCC5, ABCC6, ABCC8, ABCD1, ABCD2, ABCD3, ABCD4, ABCF3, ABCG1, ABCG2, ABCG4, ABHD1, ABHD11, ABHD12, ABHD13, ABHD14A, ABHD16A, ABHD17A, ABHD17AP1, ABHD17B, ABHD3,
ABHD5, ABHD6, ABHD8, ABI1, ABI2, ABL1, ABL2, ABLIM1, ABLIM2, ABLIM3, ABR, ABTB2, ABTB3, ACACA, ACAD10, ACAD11, ACAD8, ACADL, ACADM, ACADS, ACADVL, ACAP1, ACAP2, ACAP3, ACAT1,
ACAT2, ACBD3, ACBD4, ACBD7, ACE, ACE2, ACER3, ACHE, ACIN1, ACLY, ACO2, ACOT11, ACOT13, ACOT2, ACOT4, ACOT7, ACOT8, ACOT9, ACOX1, ACP1, ACP2, ACP5, ACP6, ACSBG1, ACSF2,
ACSF3, ACSL4, ACSL6, ACSM5, ACSS1, ACSS2, ACTB, ACTG1, ACTL6A, ACTL6B, ACTL7B, ACTL8, ACTN1, ACTN2, ACTR10, ACTR1A, ACTR1B, ACTR2, ACTR3, ACTR3B, ACTR5, ACTR6, ACTR8, ACTRT3, ACVR1B,
ACVR2A, ACVR2B, ACVRL1, ADA, ADA2, ADAD1, ADAD2, ADAM11, ADAM15, ADAM22, ADAM23, ADAM28, ADAMTS1, ADAMTS13, ADAMTS16, ADAMTS18, ADAMTS3, ADAMTS4, ADAMTS5, ADAMTS6, ADAMTS9, ADAMTSL2, ADAMTSL3, ADAMTSL5, ADAR,
ADARB1, ADARB2, ADAT1, ADCK5, ADCY1, ADCY2, ADCY3, ADCY4, ADCY6, ADCY8, ADCY9, ADCYAP1, ADCYAP1R1, ADD1, ADD2, ADGRA1, ADGRA2, ADGRA3, ADGRB1, ADGRB2, ADGRB3, ADGRD1, ADGRF1, ADGRF3, ADGRF4,
ADGRF5, ADGRG1, ADGRG4, ADGRL1, ADGRL2, ADGRL3, ADGRV1, ADH1A, ADH1B, ADH4, ADHFE1, ADI1, ADIPOR2, ADM, ADM2, ADNP, ADNP2, ADO, ADORA1, ADORA2A, ADORA2B, ADORA3, ADPGK, ADPRH, ADRA1A,
ADRA1B, ADRA1D, ADRA2C, ADRB2, ADRM1, ADSL, ADSS2, AEBP1, AEBP2, AFAP1, AFAP1L2, AFF2, AFF4, AFG3L2, AFM, AFMID, AFP, AFTPH, AGAP1, AGAP11, AGAP3, AGBL4, AGFG2, AGL, AGMO,
AGO2, AGO4, AGPAT1, AGPAT3, AGPAT4, AGPAT5, AGPS, AGRN, AGT, AGTPBP1, AGTR1, AGTRAP, AHCTF1, AHCYL1, AHCYL2, AHDC1, AHNAK2, AHRR, AHSA1, AHSA2P, AHSG, AIDA, AIF1, AIF1L, AIFM1,
AIFM2, AIFM3, AIM2, AIP, AIPL1, AJAP1, AK1, AK2, AK5, AK8, AK9, AKAP1, AKAP10, AKAP11, AKAP12, AKAP13, AKAP6, AKAP7, AKAP8, AKAP8L, AKAP9, AKIRIN2, AKNA, AKNAD1, AKR1B1,
AKR1B15, AKR1C2, AKR1C3, AKR7A2, AKT3, ALAD, ALB, ALCAM, ALDH18A1, ALDH1A1, ALDH1A3, ALDH1B1, ALDH1L1, ALDH2, ALDH3A1, ALDH3B2, ALDH4A1, ALDH5A1, ALDH6A1, ALDH7A1, ALDH9A1, ALDOA, ALDOC, ALG1, ALG10,
ALG11, ALG12, ALG1L1P, ALG3, ALG6, ALK, ALKBH4, ALKBH5, ALKBH8, ALLC, ALMS1, ALOX12B, ALOX15, ALOX5, ALOXE3, ALPK1, ALPK3, ALPL, ALS2CL, ALX1, ALX3, ALX4, AMACR, AMBN, AMBRA1,
AMDHD2, AMER2, AMER3, AMH, AMIGO1, AMOT, AMOTL1, AMOTL2, AMPD1, AMPD2, AMPD3, AMPH, AMT, AMY1A, AMY1B, AMY1C, AMY2B, AMZ1, AMZ2, ANAPC10, ANAPC11, ANAPC15, ANAPC2, ANAPC4, ANAPC5,
ANGPT2, ANGPTL5, ANGPTL7, ANK1, ANK2, ANK3, ANKDD1A, ANKFY1, ANKH, ANKHD1, ANKIB1, ANKLE2, ANKMY1, ANKMY2, ANKRD12, ANKRD13C, ANKRD13D, ANKRD17, ANKRD19P, ANKRD26, ANKRD28, ANKRD33, ANKRD34A, ANKRD34B, ANKRD37,
ANKRD42, ANKRD54, ANKRD6, ANKRD7, ANKS1B, ANKS6, ANKZF1, ANO10, ANO2, ANO3, ANO4, ANO8, ANO9, ANOS1, ANP32A, ANP32E, ANTXR1, ANTXR2, ANXA4, ANXA6, AOC2, AOPEP, AP1AR, AP1B1, AP1G1,
AP1S1, AP1S2, AP1S3, AP2A2, AP2B1, AP2M1, AP2S1, AP3B2, AP3D1, AP3M1, AP3M2, AP3S1, AP3S2, AP4B1, AP4M1, AP4S1, AP5M1, AP5Z1, APAF1, APBA1, APBA2, APBA3, APBB1, APBB2, APBB3,
APC, APC2, APEX1, APH1A, APH1B, API5, APIP, APLN, APLNR, APLP1, APLP2, APOA1, APOA4, APOBEC3A, APOBEC3H, APOC3, APOD, APOE, APOH, APOL2, APOLD1, APOO, APP, APRG1, APRT,
APTX, AQP1, AQP11, AQP4, AQR, AR, ARAP1, ARAP2, ARAP3, ARCN1, AREG, AREL1, ARF1, ARF3, ARF4, ARF5, ARF6, ARFGAP1, ARFGAP2, ARFGEF1, ARFGEF2, ARFGEF3, ARFIP1, ARFRP1, ARG2,
ARHGAP11A, ARHGAP17, ARHGAP19, ARHGAP20, ARHGAP21, ARHGAP22, ARHGAP23, ARHGAP24, ARHGAP26, ARHGAP28, ARHGAP29, ARHGAP31, ARHGAP32, ARHGAP33, ARHGAP35, ARHGAP36, ARHGAP39, ARHGAP44, ARHGAP5, ARHGDIA, ARHGDIB, ARHGDIG, ARHGEF10, ARHGEF10L, ARHGEF11,
ARHGEF12, ARHGEF15, ARHGEF17, ARHGEF18, ARHGEF19, ARHGEF2, ARHGEF25, ARHGEF26, ARHGEF28, ARHGEF3, ARHGEF33, ARHGEF37, ARHGEF4, ARHGEF6, ARHGEF7, ARHGEF9, ARID1A, ARID1B, ARID2, ARID3B, ARID4B, ARID5B, ARIH1, ARIH2, ARL1,
ARL10, ARL11, ARL13B, ARL16, ARL17A, ARL17B, ARL2, ARL2BP, ARL3, ARL4A, ARL4C, ARL4D, ARL5A, ARL6IP4, ARL6IP5, ARL6IP6, ARL8A, ARL8B, ARMC10, ARMC3, ARMC6, ARMC9, ARMCX2, ARMCX3, ARMCX4,
ARNT, ARNT2, ARPC2, ARPC3, ARPC5L, ARPIN, ARPP19, ARPP21, ARR3, ARRB1, ARRB2, ARRDC2, ARRDC3, ARSB, ARSF, ARSG, ARSK, ART4, ARTN, ARV1, ASAH1, ASAP1, ASAP2, ASAP3, ASB1,
ASB12, ASB15, ASB16, ASB18, ASB3, ASB6, ASB7, ASB8, ASB9, ASCC1, ASCL1, ASF1A, ASH1L, ASH2L, ASIC1, ASIC2, ASIC3, ASIC4, ASL, ASMT, ASMTL, ASPA, ASPDH, ASPH, ASPHD1,
ASPHD2, ASPM, ASPSCR1, ASRGL1, ASTE1, ASTN1, ASTN2, ASXL1, ASXL2, ASXL3, ATAD1, ATAD2, ATAD2B, ATAD3A, ATAD3B, ATAD3C, ATAT1, ATCAY, ATF1, ATF2, ATF3, ATF5, ATF7, ATF7IP, ATG101,
ATG12, ATG13, ATG14, ATG16L1, ATG16L2, ATG2A, ATG3, ATG4B, ATG4C, ATG5, ATG7, ATG9A, ATIC, ATL1, ATL2, ATL3, ATM, ATMIN, ATN1, ATOH7, ATOH8, ATP10A, ATP10B, ATP10D, ATP11A,
ATP11B, ATP11C, ATP12A, ATP13A1, ATP13A2, ATP13A4, ATP13A5, ATP1A1, ATP1A2, ATP1A3, ATP1B1, ATP1B2, ATP1B3, ATP2A1, ATP2A2, ATP2B1, ATP2B2, ATP2B3, ATP2B4, ATP2C1, ATP2C2, ATP4A, ATP5F1A, ATP5F1B, ATP5F1D,
ATP5F1E, ATP5MC1, ATP5MC3, ATP5ME, ATP5MG, ATP5PB, ATP5PD, ATP5PF, ATP5PO, ATP6AP1, ATP6AP1L, ATP6AP2, ATP6V0A1, ATP6V0A2, ATP6V0C, ATP6V0D1, ATP6V0E2, ATP6V1A, ATP6V1B2, ATP6V1C1, ATP6V1C2, ATP6V1D, ATP6V1E1, ATP6V1E2, ATP6V1F,
ATP6V1G2, ATP6V1H, ATP7B, ATP8A1, ATP8A2, ATP8B2, ATP8B3, ATP8B4, ATP9A, ATP9B, ATPAF1, ATR, ATRAID, ATRIP, ATRN, ATRNL1, ATRX, ATXN1, ATXN10, ATXN2L, ATXN3, ATXN7L3, AUNIP, AUP1, AURKC,
AVIL, AVPI1, AVPR1B, AVPR2, AXIN2, AZGP1, AZIN1, B2M, B3GALNT2, B3GALT2, B3GALT4, B3GALT6, B3GAT1, B3GAT2, B3GAT3, B3GNT1, B3GNT4, B3GNT5, B4GALNT1, B4GALNT3, B4GALNT4, B4GALT3, B4GALT5, B4GALT6, BAALC,
BABAM1, BACC1, BACE1, BACH2, BAG3, BAG4, BAG5, BAGE3, BAHCC1, BAHD1, BAIAP2, BAIAP2L2, BAIAP3, BAK1, BAMBI, BANF1, BANK1, BAP1, BARD1, BARHL1, BARX1, BASP1, BAX, BAZ2A, BAZ2B,
BBOF1, BBOX1, BBS1, BBS10, BBS12, BBS7, BBS9, BCAM, BCAN, BCAR1, BCAS1, BCAS2, BCAS3, BCAT1, BCAT2, BCCIP, BCHE, BCKDHB, BCL10, BCL11A, BCL2L10, BCL2L11, BCL2L13, BCL2L2, BCL7A,
BCL7B, BCL7C, BCL9, BCL9L, BCLAF1, BCLAF3, BCO1, BCO2, BCOR, BCORL1, BCR, BCS1L, BDH2, BDNF, BDP1, BECN1, BEGAIN, BEND6, BEND7, BEST1, BEST3, BET1, BEX1, BEX5, BFSP1,
BFSP2, BGN, BICD1, BICD2, BID, BIN1, BIRC6, BIRC8, BIVM, BKGD, BLCAP, BLMH, BLOC1S1, BLOC1S3, BLOC1S5, BLOC1S6, BLVRA, BLVRB, BMAL1, BMAL2, BMP1, BMP10, BMP2K, BMP7, BMP8B,
BMPER, BMPR1B, BMPR2, BNIP2, BNIP3, BNIP3L, BOC, BOD1L1, BOLA1, BOLA2, BOLA2B, BOLL, BOP1, BPIFA2, BPIFB1, BPIFB2, BPIFB3, BPIFB4, BPTF, BRAF, BRAP, BRCC3, BRD7, BRD8, BRD9,
BRDT, BRF1, BRF2, BRI3, BRICD5, BRINP2, BRINP3, BRIX1, BROX, BRPF1, BRPF3, BRSK1, BRSK2, BSCL2, BSG, BSN, BST1, BTBD1, BTBD10, BTBD2, BTBD3, BTBD6, BTBD7, BTBD9, BTD,
BTG1, BTN2A1, BTN2A2, BTN3A1, BTN3A2, BTRC, BUB1B, BUB3, BUD13, BZW1, C11orf68, C11orf87, C12orf57, C14orf119, C14orf132, C14orf180, C15orf61, C15orf62, C17orf67, C19orf12, C19orf47, C1D, C1GALT1C1, C1orf115, C1orf174,
C1orf35, C1orf52, C1orf87, C1QB, C1QC, C1QTNF2, C1QTNF3, C1QTNF4, C1QTNF5, C1QTNF8, C1QTNF9, C1QTNF9B, C2, C20orf141, C2CD2, C2CD2L, C2CD3, C2CD5, C2orf15, C3orf18, C4A, C4B, C5AR1, C5AR2, C6orf120,
C6orf136, C6orf47, C6orf58, C6orf62, C9orf72, CA10, CA11, CA12, CA13, CA14, CA4, CA8, CAAP1, CAB39, CABIN1, CABLES1, CABLES2, CABP1, CABP2, CABP4, CABP5, CABP7, CABS1, CABYR, CACFD1,
CACHD1, CACNA1A, CACNA1B, CACNA1C, CACNA1E, CACNA1F, CACNA1G, CACNA1I, CACNA2D1, CACNA2D2, CACNA2D3, CACNA2D4, CACNB1, CACNB2, CACNB3, CACNB4, CACNG2, CACNG3, CACNG4, CACNG5, CACNG6, CACNG7, CACNG8, CACYBP, CAD,
CADM1, CADM2, CADM3, CADM4, CADPS, CADPS2, CALB1, CALB2, CALCB, CALCOCO1, CALCOCO2, CALCRL, CALD1, CALHM1, CALHM2, CALM1, CALM2, CALM3, CALN1, CALR, CALU, CALY, CAMK2A, CAMK2B, CAMK2D,
CAMK2G, CAMK2N2, CAMK4, CAMKK1, CAMKK2, CAMKMT, CAMKV, CAMLG, CAMSAP1, CAMSAP2, CAMSAP3, CAMTA1, CAMTA2, CAND1, CAND2, CANT1, CANX, CAP1, CAP2, CAPG, CAPN10, CAPN11, CAPN12, CAPN15, CAPN2,
CAPN5, CAPRIN1, CAPRIN2, CAPS, CAPS2, CAPZA2, CAPZB, CARD8, CARD9, CARHSP1, CARM1, CARNS1, CARS1, CARTPT, CASD1, CASK, CASKIN1, CASKIN2, CASP10, CASP14, CASP2, CASP3, CASP9, CASQ2, CASR,
CAT, CATIP, CATSPER2, CATSPER3, CAV1, CBARP, CBFA2T2, CBFA2T3, CBFB, CBLN1, CBLN2, CBLN4, CBR1, CBR3, CBS, CBX1, CBX3, CBX4, CBX5, CBY1, CC2D1A, CC2D1B, CC2D2A, CCAR1, CCAR2,
CCBE1, CCDC106, CCDC126, CCDC136, CCDC14, CCDC167, CCDC174, CCDC180, CCDC184, CCDC25, CCDC28B, CCDC3, CCDC30, CCDC40, CCDC6, CCDC62, CCDC66, CCDC77, CCDC78, CCDC8, CCDC80, CCDC88A, CCDC88B, CCDC89, CCDC92,
CCKAR, CCKBR, CCL1, CCL13, CCL15, CCL2, CCL3L1, CCL4L1, CCL4L2, CCL5, CCM2, CCNA1, CCNA2, CCNB1IP1, CCNB2, CCND1, CCNDBP1, CCNF, CCNG1, CCNG2, CCNH, CCNI, CCNI2, CCNJ, CCNJL,
CCNK, CCNL1, CCNL2, CCNO, CCNT2, CCNY, CCP110, CCPG1, CCR7, CCRL2, CCS, CCSAP, CCSER2, CCT2, CCT3, CCT4, CCT5, CCT6A, CCT7, CCT8, CCT8L2, CCZ1, CCZ1B, CD14, CD164,
CD200, CD226, CD248, CD2BP2, CD320, CD4, CD44, CD46, CD47, CD55, CD80, CD81, CD83, CD84, CD86, CD99, CD99L2, CDADC1, CDC14A, CDC16, CDC23, CDC25B, CDC26, CDC34, CDC40,
CDC42, CDC42BPA, CDC42EP2, CDC42EP3, CDC42EP4, CDC42SE2, CDC45, CDC5L, CDC6, CDC73, CDCA3, CDCA7L, CDCP2, CDH1, CDH11, CDH12, CDH13, CDH17, CDH18, CDH2, CDH22, CDH23, CDH3, CDH4, CDH5,
CDH6, CDH8, CDHR1, CDIP1, CDK10, CDK12, CDK13, CDK14, CDK15, CDK16, CDK17, CDK18, CDK19, CDK5, CDK5R1, CDK5R2, CDK5RAP1, CDK5RAP2, CDK5RAP3, CDK6, CDKL1, CDKL2, CDKN1A, CDKN2C, CDKN3,
CDO1, CDON, CDR2, CDS1, CDS2, CDT1, CDYL, CEACAM5, CEACAM6, CEACAM8, CEBPD, CEBPE, CECR2, CELA1, CELF1, CELF2, CELF3, CELF4, CELF5, CELF6, CELSR2, CELSR3, CEMIP, CEMP1, CEND1,
CENPE, CENPK, CENPL, CENPM, CENPN, CENPP, CENPT, CENPU, CEP104, CEP120, CEP131, CEP135, CEP152, CEP162, CEP164, CEP170, CEP170B, CEP19, CEP290, CEP295, CEP41, CEP44, CEP68, CEP72, CEP76,
CEP83, CEP85, CEP89, CEP95, CERCAM, CERK, CERKL, CERS1, CERS5, CES1, CES2, CES3, CES4A, CES5A, CETN2, CFAP20, CFAP263, CFAP418, CFAP45, CFAP47, CFAP52, CFAP65, CFAP95, CFC1, CFC1B,
CFDP1, CFH, CFI, CFL1, CFLAR, CGA, CGB3, CGB5, CGB7, CGB8, CGN, CGNL1, CGREF1, CGRRF1, CHAD, CHADL, CHAF1A, CHAMP1, CHCHD10, CHCHD2, CHCHD7, CHD1, CHD1L, CHD5, CHD6,
CHD7, CHD8, CHD9, CHEK1, CHGA, CHGB, CHI3L1, CHI3L2, CHIC1, CHIC2, CHID1, CHKB, CHL1, CHM, CHML, CHMP2B, CHMP3, CHMP4A, CHMP4B, CHMP5, CHN1, CHN2, CHODL, CHORDC1, CHP2,
CHPF, CHPF2, CHPT1, CHRDL1, CHRFAM7A, CHRM1, CHRM2, CHRM3, CHRM4, CHRM5, CHRNA1, CHRNA10, CHRNA2, CHRNA3, CHRNA4, CHRNA5, CHRNA6, CHRNA7, CHRNB1, CHRNB2, CHRNB3, CHRNG, CHST1, CHST10, CHST11,
CHST12, CHST15, CHST2, CHST3, CHST4, CHST5, CHST7, CHST8, CHSY1, CHTF18, CHTOP, CHURC1, CIAPIN1, CIART, CIB1, CIB2, CIC, CIDEA, CIDEC, CILP2, CINP, CIPC, CIRBP, CIRSR, CISD1,
CISD2, CISD3, CIT, CITED1, CIZ1, CKAP5, CKB, CKM, CKMT1A, CKMT1B, CKMT2, CKS1B, CLASP1, CLASP2, CLCA2, CLCA4, CLCC1, CLCN2, CLCN3, CLCN4, CLCN6, CLCN7, CLDN12, CLDN17, CLDN2,
CLDN4, CLDN5, CLDN9, CLDND1, CLEC10A, CLEC14A, CLEC18A, CLEC18B, CLEC1A, CLEC4F, CLEC4M, CLECL1, CLIC3, CLIC6, CLIP2, CLIP3, CLK1, CLMN, CLN3, CLN5, CLNK, CLNS1A, CLOCK, CLP1, CLPTM1,
CLPX, CLRN1, CLSTN1, CLSTN2, CLSTN3, CLTA, CLTB, CLTCL1, CLU, CLUH, CLUL1, CLVS1, CLVS2, CLYBL, CMC4, CMIP, CMPK1, CMSS1, CMTM3, CMTM5, CMTM8, CMTR1, CNBP, CNDP1, CNDP2,
CNEP1R1, CNFN, CNGA1, CNGA4, CNGB1, CNGB3, CNIH4, CNKSR2, CNKSR3, CNN1, CNN3, CNNM1, CNNM3, CNNM4, CNOT1, CNOT11, CNOT3, CNOT6, CNOT8, CNP, CNPY2, CNPY3, CNPY4, CNR1, CNR2,
CNST, CNTF, CNTFR, CNTN1, CNTN2, CNTN3, CNTN5, CNTN6, CNTNAP2, CNTNAP3, CNTNAP3B, CNTNAP4, CNTNAP5, CNTROB, COA4, COA8, COBL, COBLL1, COCH, COG1, COG2, COG3, COG4, COG5, COG6,
COG7, COIL, COL12A1, COL1A1, COL20A1, COL21A1, COL22A1, COL23A1, COL24A1, COL27A1, COL4A1, COL4A2, COL4A4, COL4A6, COL5A2, COL6A1, COL9A1, COL9A2, COLEC12, COLGALT2, COMMD1, COMMD5, COMMD6, COMMD7, COMT,
COMTD1, COPB1, COPE, COPG1, COPG2, COPS2, COPS3, COPS4, COPS5, COPS8, COPZ1, COQ10A, COQ10B, COQ3, COQ5, COQ6, COQ7, CORO1A, CORO1B, CORO2A, CORO2B, CORO6, CORO7, CORT, COTL1,
COX10, COX11, COX14, COX16, COX17, COX18, COX20, COX4I1, COX5A, COX6A1, COX6A2, COX6B1, COX6C, COX7A2, COX7B2, CP, CPA2, CPA5, CPA6, CPAMD8, CPD, CPE, CPEB1, CPEB3, CPEB4,
CPED1, CPLANE1, CPLX1, CPLX2, CPLX3, CPLX4, CPNE1, CPNE2, CPNE3, CPNE4, CPNE5, CPNE6, CPNE7, CPNE8, CPNE9, CPOX, CPS1, CPSF2, CPSF3, CPSF4, CPSF7, CPT1A, CPT1C, CPXM1, CPXM2,
CRABP1, CRABP2, CRACR2A, CRADD, CRAMP1, CRB1, CRB2, CRB3, CRBN, CRCP, CREB1, CREB3, CREB3L2, CREB3L3, CREBBP, CREBL2, CREBRF, CREBZF, CREG1, CREG2, CRELD1, CRELD2, CREM, CRH, CRHBP,
CRHR1, CRHR2, CRIM1, CRIPT, CRK, CRMP1, CROCC, CROT, CRTAC1, CRTAP, CRTC1, CRTC2, CRTC3, CRX, CRY1, CRY2, CRYAA, CRYBB1, CRYBB2, CRYBB3, CRYBG2, CRYBG3, CRYGA, CRYGC, CRYGD,
CRYGS, CRYL1, CRYM, CRYZ, CRYZL1, CS, CSAD, CSDC2, CSDE1, CSE1L, CSF1R, CSGALNACT1, CSK, CSMD1, CSMD2, CSMD3, CSN3, CSNK1A1, CSNK1D, CSNK1G1, CSNK1G3, CSNK2B, CSPG5, CSPP1, CSRNP2,
CSRNP3, CSRP1, CST1, CST2, CST3, CST4, CST5, CST8, CST9L, CSTA, CSTF2T, CSTPP1, CTBP1, CTBS, CTC1, CTCF, CTDNEP1, CTDSPL, CTDSPL2, CTF1, CTIF, CTNNA1, CTNNA2, CTNNAL1, CTNNB1,
CTNNBIP1, CTNND1, CTNND2, CTPS1, CTPS2, CTSA, CTSB, CTSC, CTSE, CTSF, CTSH, CTSV, CTTNBP2NL, CTU1, CTU2, CTXN1, CTXN2, CTXN3, CUEDC2, CUL2, CUL3, CUL4B, CUL7, CUL9, CUX1,
CUX2, CUZD1, CWC15, CWC22, CWF19L1, CX3CL1, CX3CR1, CXCL11, CXCL12, CXCL14, CXCL16, CXCL2, CXCR2, CXCR3, CXCR4, CXXC5, CYB561, CYB561A3, CYB561D1, CYB5D1, CYB5D2, CYB5R5, CYBA, CYBB, CYBC1,
CYBRD1, CYC1, CYCS, CYFIP2, CYGB, CYLD, CYP11A1, CYP17A1, CYP1A1, CYP26B1, CYP27A1, CYP2E1, CYP2G1P, CYP2J2, CYP2U1, CYP46A1, CYP4F11, CYP4F2, CYP4F3, CYP4V2, CYP4X1, CYP51A1, CYP7B1, CYSTM1, CYTH1,
CYTH2, CYTH3, CYTH4, CYYR1, CZIB, D2HGDH, DAAM1, DAAM2, DAB1, DAB2IP, DACH1, DACH2, DAD1, DAG1, DAGLA, DALRD3, DAND5, DAO, DAOA, DAPK1, DAPK3, DAPL1, DARS1, DAXX, DAZAP2,
DBF4, DBH, DBI, DBN1, DBNDD1, DBNDD2, DBNL, DBP, DBR1, DCAF11, DCAF12, DCAF13, DCAF17, DCAF4, DCAF5, DCAF8, DCAKD, DCBLD1, DCD, DCDC1, DCDC2, DCHS1, DCHS2, DCLK1, DCLK2,
DCLK3, DCLRE1B, DCTN1, DCTN2, DCTN3, DCTN4, DCTN6, DCUN1D1, DCUN1D4, DCX, DDAH1, DDAH2, DDB1, DDB2, DDHD1, DDHD2, DDIT4, DDIT4L, DDN, DDO, DDOST, DDR1, DDRGK1, DDT, DDTL,
DDX1, DDX10, DDX17, DDX19A, DDX19B, DDX23, DDX25, DDX27, DDX28, DDX3X, DDX3Y, DDX41, DDX42, DDX46, DDX47, DDX5, DDX50, DDX51, DDX56, DDX59, DDX60, DEAF1, DECR1, DEDD2, DEFA6,
DEFB4A, DEK, DENND1A, DENND1B, DENND2A, DENND3, DENND4A, DENND4B, DENND5A, DENND5B, DENND6A, DEPDC4, DEPDC5, DEPP1, DEPTOR, DERL2, DESI1, DFFA, DFFB, DGAT1, DGCR2, DGCR6, DGCR6L, DGCR8, DGKA,
DGKB, DGKD, DGKG, DGKH, DGKI, DGKZ, DGLUCY, DGUOK, DHCR24, DHCR7, DHFR, DHFR2, DHH, DHPS, DHRS1, DHRS11, DHRS3, DHRS7, DHRS9, DHRSX, DHTKD1, DHX16, DHX29, DHX30, DHX32,
DHX33, DHX35, DHX36, DHX37, DHX38, DHX40, DHX57, DHX9, DIAPH1, DICER1, DIDO1, DIMT1, DIP2B, DIP2C, DIPK2A, DIRAS1, DIRAS2, DIS3, DIS3L, DIS3L2, DISC1, DISP2, DIXDC1, DKK1, DKK2,
DKK3, DLC1, DLD, DLG1, DLG2, DLG3, DLG4, DLG5, DLGAP1, DLGAP2, DLGAP3, DLGAP4, DLGAP5, DLK2, DLL3, DLL4, DLST, DLX1, DLX2, DLX3, DLX5, DMAC2L, DMAP1, DMBT1, DMD,
DMP1, DMPK, DMRT1, DMRTC2, DMTF1, DMTN, DMXL2, DNAAF1, DNAAF19, DNAAF3, DNAAF5, DNAH1, DNAH10, DNAH11, DNAH2, DNAH3, DNAH5, DNAH6, DNAH7, DNAH8, DNAH9, DNAI2, DNAJA1, DNAJA2, DNAJA3,
DNAJA4, DNAJB1, DNAJB11, DNAJB2, DNAJB5, DNAJB7, DNAJB9, DNAJC1, DNAJC10, DNAJC11, DNAJC13, DNAJC14, DNAJC15, DNAJC16, DNAJC17, DNAJC19, DNAJC21, DNAJC22, DNAJC24, DNAJC27, DNAJC4, DNAJC5, DNAJC6, DNAJC7, DNAJC9,
DNALI1, DNASE2, DND1, DNER, DNLZ, DNM1, DNM1L, DNM2, DUSP15, ECRG4, EMSY, ERG28, FAAP100, FAAP20, FAM194C, FAM241A, FLACC1, FMC1, FSAF1, GATD3, GCNA, GET3, GPRASP3, GRK3, GSDME,
HIKESHI, HPF1, IFT38, INTS11, INTS13, IRX2-DT, JAML, KASH5, KAT14, KCNJ5-AS1, KNL1, KYAT1, LINC02210, LMTK1, LTAP1, MACIR, MAPDA, MIA2, MICOS13, MIR9-1HG, MISO1, MTRES1, MTRFR, NAXD, NAXE,
NCBP3, ODAD2, ODR4, PAXX, PRMT2IP, RADX, RIGI, RLIG1, RMP64, RPP38-DT, RTRAF, S1PR3, SLC19A4P, SLF1, SMIM29, SNHG28, SPMIP6, SPOUT1, STUM, SVBP, TEKTL1, TLE5, TMEM266, TMEM268, TMEM273,
TSBP1, TSPOAP1, TWNK, UQCC6, UTP4, VMA22, VPS35L, VPS50, VSIR, WHRN, YWHAH-AS1, ZFTRAF1, ZNF22-AS1, ZNG1A, ZNG1B, ZSWIM9
